hypotrichosis-lymphedema-telangiectasia-renal defect syndrome
Rattus norvegicus, Alliance of Genome Resources disease annotations

A syndrome characterized by onset in childhood of progressive hypotrichosis, lymphedema, telangiectasia, and renal defects that has material basis in heterozygous mutation in the SOX18 gene on chromosome 20q13.33.

Identifier: DOID:0111360
Synonyms: cutaneous telangiectasia, sparse hair and membranoproliferative glomerulonephritis; glomerulonephritis, sparse hair, telangiectases; glomerulonephritis with sparse hair and telangiectases; HLT-renal defect syndrome; HLTRS; hypotrichosis-lymphedema-telangiectasia-membranoproliferative glomerulonephritis syndrome
Parent terms: is a autosomal dominant disease; is a hypotrichosis-lymphedema-telangiectasia syndrome; is a syndrome; is a membranoproliferative glomerulonephritis; is a alopecia
Evidence codes: IEA electronic annotation

Associated genes (1):
- Sox18 (SRY-box transcription factor 18): implicated via orthology, IEA based on SOX18 (Hsa)
